Parasite infection
Homo sapiens, Harmonizome dataset Reactome Pathways 2024

Link: https://reactome.org/PathwayBrowser/#/R-HSA-9664407
Set type: pathway
Association: protein-pathway associations from curated pathways
Measurement: association by literature curation

Genes (63):
WASL, WASF1, BRK1, ACTR3, MYH2, IGH, MYO1C, MYO5A, IGL, VAV3, CDC42, WIPF1, BAIAP2, CD3G, NCKAP1L, ARPC1B, ACTB, ACTG1, FCGR3A, CYFIP2, DOCK1, VAV2, ARPC3, MYH9, ELMO1,
MYO9B, LOC102723407, ABL1, IGLL5, NCKAP1, CD247, ARPC4, WASF2, WAS, FYN, CRK, CYFIP1, VAV1, MYO10, WIPF3, ACTR2, RAC1, SYK, ARPC1A, LYN, FGR, MAPK3, MAPK1, ELMO2, YES1,
ARPC2, ARPC5, PTK2, WIPF2, WASF3, BTK, NCK1, ABI2, GRB2, SRC, ABI1, NCKIPSD, HCK
